developmental delay postembryonic WBPhenotype:0000045
Caenorhabditis elegans, WormEnrichr library Phenotypes WormBase 2018

Set type: genes associated with a phenotype

Genes (42):
- rsr-2 (SRRM2 protein homolog rsr-2)
- dkc-1 (Putative H/ACA ribonucleoprotein complex subunit 4)
- rps-15A (Ribosomal Protein, Small subunit)
- lpd-3 (Bridge-like lipid transfer protein family member 1 C-terminal domain-containing protein)
- ddx-15 (Pre-mRNA-splicing factor ATP-dependent RNA helicase ddx-15;RNA helicase)
- elo-3 (Putative fatty acid elongase 3)
- C08F8.2 (ATP-dependent RNA helicase SUV3 homolog, mitochondrial)
- daf-36 (Cholesterol 7-desaturase)
- cct-5 (T-complex protein 1 subunit epsilon)
- rtcb-1 (RNA-splicing ligase RtcB homolog)
- mdt-15 (Mediator of RNA polymerase II transcription subunit 15)
- ard-1 (3-hydroxyacyl-CoA dehydrogenase;3-hydroxyacyl-CoA dehydrogenase type-2)
- pbrm-1 (Bromo domain-containing protein;HMG box domain-containing protein)
- dbl-1 (Protein dbl-1)
- sma-9 (Transcription factor sma-9)
- trmt-6 (tRNA (adenine(58)-N(1))-methyltransferase non-catalytic subunit TRM6)
- lgc-54 (Ligand-Gated ion Channel)
- mig-15 (Serine/threonine-protein kinase mig-15)
- ooc-5 (Torsin-like protein)
- Y48A6B.3 (Putative H/ACA ribonucleoprotein complex subunit 2-like protein)
- ZK512.2 (ATP-dependent RNA helicase;putative ATP-dependent RNA helicase DDX55 homolog)
- lars-2 (leucine--tRNA ligase)
- fzo-1 (Transmembrane GTPase fzo-1)
- lin-40 (DIOX_N domain-containing protein;ELM2 domain-containing protein)
- Y39A1A.22 (Xenotropic and polytropic retrovirus receptor 1 homolog)
- ggtb-1 (putative geranylgeranyl transferase type-2 subunit beta)
- pha-2 (Homeobox protein HEX homolog pha-2)
- emb-9 (Collagen alpha-1(IV) chain)
- rps-15 (Small ribosomal subunit protein uS19)
- oxy-4 (putative cytosolic Fe-S cluster assembly factor oxy-4)
- W03F9.1 (ZPR1 jelly-roll domain-containing protein;Zinc finger protein ZPR1 homolog)
- ufd-3 (PUL domain-containing protein;Ubiquitin fusion degradation protein 3 homolog)
- hsp-110 (Heat shock protein 110)
- col-60 (Nematode cuticle collagen N-terminal domain-containing protein)
- ZK856.7 (uncharacterized protein)
- daf-12 (Nuclear hormone receptor HR3;Nuclear hormone receptor family member daf-12)
- pqn-87 (MATH domain-containing protein)
- zhit-3 (Box C/D snoRNA protein 1)
- F58B3.4 (NUC153 domain-containing protein)
- pars-2 (Anticodon-binding domain-containing protein;Proline--tRNA ligase;putative proline--tRNA ligase, mitochondrial)
- sod-2 (Superoxide dismutase)
- hpo-8 (Very-long-chain (3R)-3-hydroxyacyl-CoA dehydratase hpo-8)
